Organism: Homo sapiens
Source: ChEA3 tissue library, retina
Content: genes co-expressed with the factor in samples of this tissue

Co-expressed genes (300):
BTG4P1 AC079395.1 REG1B RP11-289I10.3 RPSAP64 MRPS18BP2 AC103563.7 RP11-88E18.1 RPL31P33 RP3-358H7.1 RP11-812E19.10 DDX6P1 AOC4P LRRC53 CTD-2160D9.1 HSD3BP1 CLDN25 OR13F1 MTND4LP2 SOCS5P2 ADGRE3 OR6P1 RP11-955H22.2 MTND2P14 RP13-577H12.3
IGBP1P5 OR4A41P OR51A4 IGKV1D-37 RP11-463M14.1 OR2L3 SPACA5 ARL2BPP6 TNFSF8 RP11-751L19.1 IL2RB RP11-397G17.1 KLF3P2 C11orf21 KNCN IL17A PRAMEF32P SP7 GJA10 RP11-172C16.4 IGKV2D-30 KRTAP13-1 FABP12P1 RP11-347H15.5 OR8U1
CEACAM21 RPEP2 IGLV2-33 TSKS ADAD1 RP11-568G20.2 RP11-1072N2.2 GAPDHP53 RP11-613F22.7 BNIP3P35 DUX4L45 SLC2AXP1 RP11-576N17.4 OR10D3 OR5F2P SYNE4 GAPDHP15 RP11-72M10.2 CTD-2117L12.3 RP11-169K19.1 RP11-388E23.4 OR4U1P RSL24D1P2 SOHLH1 IGKV1D-33
OR4A46P SLC28A1 AKR1B1P6 MTND4LP10 Z95114.7 OR5H8 OR2S1P OR51A2 SHC1P2 OR4X1 CUBNP2 RP11-294L11.1 RP13-157F18.2 OR8H2 TPSD1 RP11-132M7.2 GS1-600G8.4 MTCO2P18 OR10X1 TXNP7 RP3-455E7.1 ADAM20P3 MTND6P12 RP11-56P9.4 OR7E105P
OR10J1 MIPEPP2 RP11-386M24.1 AP000351.13 SDHCP1 RP11-1036E20.7 RP4-633H17.2 AKR1C6P VN2R17P REXO1L8P MTND3P5 RP11-472E5.3 NF1P6 RP11-104C4.2 OR5D14 SLC9A3P2 ERVW-2 GPM6BP3 AWAT1 RP11-548K12.1 MMP13 HMGB3P5 RP11-10L12.1 IGKV1D-32 ADAM6
MTND6P5 PRKACG FKBP4P2 RP11-471G13.2 MTND3P17 TRBV9 OR4R2P IGKJ3 RP11-343B22.2 RP11-560A7.1 OR7E5P RP11-557C9.3 OR11H2 RASAL3 REG3G RP11-298E10.1 SS18L2P2 DEFB112 RP11-32B5.2 RP11-101K23.1 VN1R66P RP11-758I14.2 TRIM64 FKBP4P8 TAAR9
RPSAP62 RP3-455H14.1 RP11-405F3.2 MAPRE1P3 RP11-95P2.4 CYP2A7P1 SNRPGP11 BNIP3P32 DPH3P2 RP5-964H19.4 HAUS4P1 TRAV15 VN1R7P MTCYBP8 ELK1P1 RP11-568J23.7 SRRM1P2 RP11-459O16.7 CTD-2282P23.1 OR2Q1P RAB9BP1 AP000361.2 CSTP2 RP11-178C3.7 LINC03052
OR4K5 MTND1P33 RP11-191A15.4 OR10H1 RP11-483E23.9 IGHD3-16 RP11-486M3.2 RP11-192C21.3 RP11-395A23.1 IGHV1OR15-9 RP11-212J19.1 TTC24 IGHV3-63 CTC-457E21.5 KRTAP4-5 RP11-340M11.1 RP11-341A22.1 IGKV1OR2-2 SLC20A1P1 RP11-152F13.10 HNRNPA1P65 RP11-750I4.2 FRG2IP IGLV10-67 RP11-483E23.7
AC106883.1 OR5G1P HTR1E IGLL4P UBE2V1P11 ATP8A2P3 AC016561.1 AL662852.1 AL929561.1 BX248413.1 CR388407.1 CR547123.1 CR933783.1 OR10H5 CTD-2314B22.2 OR5BN2P OR7E46P USP24P1 OR4C15 MTCO2P20 RP4-742C19.12 ARL2BPP7 RP1-215K18.4 RP11-216M21.4 SNRPGP6
TAAR2 CYLC1 AC013269.5 BNIP3P41 HDGFL1 RP11-417L14.1 MTND4P10 RPS27P5 POM121L8P MRPL50P2 NPM1P11 HMGB3P27 RP11-453N3.7 RP5-937E21.1 AC007969.4 B3GNT2P1 RP11-697E23.1 TRMT112P1 RP11-259P15.1 API5P2 RP1-43O17.1 MARK2P11 IL22RA2 OR5D18 TRIM43CP
RP11-477J21.2 RP11-435I3.1 AP000593.6 HMGB3P17 OR4F5 RP3-428A13.1 PDE4DIPP1 AC008850.3 RP11-393B14.2 MTCO3P22 RP3-359N14.1 RP11-558F24.2 IGKV5-2 RP11-293B7.1 HSPE1P14 VN1R4 CTD-2319I12.9 RP11-314A15.2 SOFU1 GATA1 MRPS15P1 SPDYC RP11-163O19.16 OR10G1P KRTAP19-4
RP11-189G24.2 RP11-322L17.1 MTCO2P1 AC097499.2 RP13-644M16.3 RP11-149F8.4 GAPDHP27 FCRL6 FSHB CHRNA9 OR10P1 IGLVIV-66-1 TSPY5P C19orf84 ACTBP1 ABCD1P3 RP11-490D19.8 IGKJ5 ICOS CTD-2353N24.1 RP11-547M24.1 MYO5BP1 RP11-812E19.13 SNRPGP12 AC005094.2

Transcription factor: SOX18 (SRY-box transcription factor 18)
